Organism: Homo sapiens
Source: miEAA, miRPathDB Reactome mature

microRNAs (6):
- hsa-let-7b-5p
- hsa-miR-15b-5p
- hsa-miR-31-5p
- hsa-miR-550a-3p
- hsa-miR-877-5p
- hsa-miR-9-3p

microRNA set: Golgi Cisternae Pericentriolar Stack Reorganization
